Trl (Trithorax-like) (part 2 of 2)
Drosophila melanogaster, TFLink, small- and large-scale evidence

Targets, continued:
Jheh1, NSD, Cyp6a20, snRNP-U1-70K, red, COX6B, Arf6, GABA-B-R3, PolE1, da, dl, Syx4, Mgstl-RA, bol, CG14968, dsx, CG6310, KrT95D, wdb, RhoL, CG4199, LeuRS-m, CG13631, nsl1, CG4607,
bbx, dib, CG5541, kis-RA, CG7778, sens-2, Ir75b, CG3625, CG12863-RA, beat-IIIb, Treh, CG2991, CG7512, CG9008, Brca2, p130CAS, beat-IIIc, Aps, CG16959, SERCA, eEF1gamma, clu, kuk, CG14913, CG31287,
Trp1, Ude, btz-RB, sif, CG4565, tmod-RC, tal-2A, CG44774, CG14440, Spn28Dc, Sox102F, CG12017, Cad87A, COX7CL, Ire1, CG18766, OtopLc, CG15160, Arc1, Gpb5, Paip1, B52, Mrp4, shn, CG32085,
RnpS1, CG15246, scf, Pal1, dyl, Ugt302C1, alpha-Spec, CG42327, Mad1, Rbfox1, CG16779-RA, enc, CG14755-RA, CG7120, CG44286, cana, wb, hh, CG32507, Dp1, SkpA, ome, ena, Coop, Lam,
dnc, Shab, Flad1, Men, Hrb27C, CG33144, DIP-epsilon, al, CG1532, Chd64, AP-2sigma, CG33946, Trl, wmd, ca, CG34347, l(3)82Fd-RG, CG13204, Idgf5, CG12605, CG12672, dpr3-RA, aus, CG32316, CG43693,
AnxB10, Cys, swi2, PMCA, pros, Bicra, CG14185, CG12420, SK, Pka-R1, NHP2, Trp1-RB, CG3918, CG32521-RA, Gpo1, CG13177, Sirt4, glu, CG12258, Unr, ttv, CG10164, Sema2a, peb, Dhit,
Mitf, Cyp6a23, CG11658, Tsp74F, AP-1-2beta, CG2162, CG42394, CG12071-RA, Pif1A, CG31111, fz3, Reph, CG32813, CG33465-RB, AP-1gamma, CG12402, sax-RA, Ilp6, CG11352-RD, P5CS, Ac78C-RA, Nmdar1, fwd, CG42524, Tsp5D,
danr, CG1737, Karl-RB, Jheh2, Dp, CG5913, dpp, mld, sob, Dip-B, Papss, CG1628, 14, robo2, bcn92, CG31033-RB, CG30472-RA, CG43255, CrebA, CG15717, Irc, Timp, Sgf29, Eh, apt-RB,
RN-tre, GstS1, CSN6, HipHop, Mes2, Irk1, Glyat, Psa-RC, CG15279, sdt-RB, DZIP1, CanB, CG9330, CG42238, Rab26, CG5793, Six4, Sox21b, Cka, CG3581, Prosbeta5, nrv1, CG17928, ire-1-RC, Msp300,
ps, CG11071-RA, Tep2, Vrp1, MEP-1, vig, stai-RB, CG32920, CG11870-RC, Pepck, CG1888, CG10324, CG15097, scrt, dp-RC, CG3719, PCB, CG43736, lbm, vfl-RB, betaTub60D, CG12608, CG9815, Hsp26, tio,
CG43386, CG8547, nerfin-2, Gli, CG13001, PGRP-LE, dmpd, Hey, Syx1A, RpL37-1, br, CG13630, ems, E2f1, GrlHz, Glycogenin-RB, Alg1, GstE11, Pax-RF, hig, dC1GalT6, jigr1, Spn42Db, CG17002, CG10019,
CG1907, XNP, CG7565, NimB2, eff, RpL13A, TfAP-2, CG30099, CG17110, Mhc, CenB1A, yin, lmgA, insc, Tina-1, fand, CG15446, GV1, gs, cpa, CG7484, rin, eIF4A, Hmr, aay,
Prx5, Nup35, CG1513, mew, mRpL34, CG7744, mwh, MCU, gw, CG7920, Fkbp14, Sam-S, UGP-RE, CG11313, cv-d, Mical, CG13055, Indy, lace, l(3)80Fg, CG8054, CG2812, tal-1A, Inx3, SP1029,
Lerp, sls, rho-6-RB, Cap-H2, eIF3b, mat, drm, pkaap, Ptpmeg, Alh, CG8738, CG12769, CG13917, pHCl-1, MESR4-RB, CG13907, Mp, kis, cdc16-RA, Npc1a, Tm1, muc, Chc, fd102C, rtv,
CG31033-RE, path, l(2)34Fd, upd2, CG13101, CG9921, l(3)04053, Itgbn, Mef2, CG33922, Dek, CG32458-RA, dbeta3GnT, Lsd-2, nod, MFS14, Optix, CG7408, Gnpnat, mam, CG31710, Glys, Jhe2, CG11198-RA, CG12947-RB,
aop, ru, CG8929, wake, CG13043-RA, jvl, CG15611, Naglu, CG8419, spen, Adsl, RpS4, Su(var)3-9, PolD1, CG32276, CG18067-RA, Gbs-76A, CG11076, QC, CG4004, CG43845, CG11155, toy, Iyd, AGBE,
beat-Va, CG7992, BomBc2, robo1, Rpp20, CG4438, lectin-22C, CG11345, Phae1, bab2, Plc21C, Tab2, RhoGAP16F, sel, CG9760, CG30015, CG3505, sty, CG8531, CG42240-RA, Dgk, RpS30, GstE8, hoe1, CG15404,
Btnd, Syx6, dikar, Pur-alpha, Unc-115a, CG14207-RA, CG34398-RA, jing, PolI, stx, Hipk, pan, Rad23, CG31676, CG44094, H15, Snx27, Gdap2, CG11498, Nplp1, Fbxl7, dac, Mettl3, CG5151, Trxr1,
PIG-K, Vti1b, pico, NANS, AstC, CG30460, Atg16, Tsf3, ths, Mad, DnaJ-H-RB, Oatp58Dc, grn, SCAP, Elba2, CG4733, g, kra, Elovl7, Jarid2, Zip71B, mas, yki, Pkg21D, cwo,
Bap170, ktub, Patronin, heca, Vps13, Socs36E, blot, et, CG6765, CG2887, CG3860, Abl, FASN1, RpLP2, CG7987, Osi17, Duox, Pvr-RF, Doa, CG2082, Mst36Fb-RA, Adar, Lsm10-RA, CG17090-RA, CG8155,
Oga, Baldspot, CG5254, CG42402, Got2-RA, Mnt, CG15390, CG4151, CG42507, CG31436, Uba2, sc, Eip93F, CG12816, fru, CG13893, CG34400-RF, CG16717, btd, CG5214, Sbds, sqd, pre-lola-G, Atg3, klu,
CG9752, Dic1, CG15046, CG42286-RA, CG15019, CG7142, CG7518, CG7675, CG10565, Bx, east-RB, CG7272, CG7149, CG42663-RB, CG14406-RA, Tet, CG3770, Zip89B, dlp, CG17036, Gyc76C, Stt3A, nclb, DIP-zeta, thw,
CG16970-RA, CG9674, CG14995-RD, ex, Ae2, vib, CG10171, Syn2-RE, CG15861, dsx-c73A, CG31522-RD, Dfd, CG5004, TRAM, Sesn, N, gish, CG34352-RA, Eip78C, bru2, CaBP1, Octalpha2R, Galphao, dpy, Pp1-87B,
Mrtf-RC, P5CDh1, ed-RA, TBPH, CG2924, drongo-RC, CG33691-RB, brat, Datp, CG15784, Ncc69, dpr5, eg, Dbct, vg, CG10802, CG13995, numb, BcDNA.GH06717, CG1440, CG13707, drongo-RE, a, beat-Ib-RA, CG42354,
Ppat-Dpck, Lsm10, CG14478, chrb, mnd, Dad1, CG3902, CG8641, BG:DS00941.11, CG10431, CG9798, Top1, Idua, tfc, Gad1, CG12828, GstT3, Arf1, itpl1, Xrp1, beat-Ia, CG9577, CG15322, Kal1, CG42268,
Idh3b, Shmt, rdgA, LKRSDH, GLS, Grip, Trc8, RhoGEF64C, RhoGEF3, Sp1, CG5973, CASK, CG34330-RA, Fer1HCH, CG1572, e, l(3)82Fd-RJ, dpr13-RB, CG44325, meng, Sxl, Dlip3, l(3)82Fd-RN, CG42747, Acbp2,
Psc, Rm62, Strn-Mlck-RB, flz, CG14796-RA, CG33171-RE, Bcat, GATAd, Gbp2, CG11883, CG32182, ci, Sodh2, CG13114, CG42784, CG7692, CG3511, CG7896, CG7394, CG14989, Nup98-96, GstO3, RapGAP1, beat-IIIa-RA, Hr39,
side-IV, CG18507-RB, CG10165, knon, InR, Tdrd3, shot, CG32161, axo, p24-1, Nipsnap, CG43121-RA, wun2, be, CG14186, TepIV-RA, CG5199, CG7386, CG33256-RA, Sfxn1-3, Ufc1, CG30154, GstE9, Bacc, Ptx1,
CG10657, l(1)G0320, CG5177, CG4267, Orct2, CtsB, Pez-RA, CG17778, CG44422, EcR, Drep2, Sfp26Ad, CG8441, CG10284, CG32741-RA, app, CG1578, CG3548, CG42245-RA, ChLD3, D19B, Gpat4, CG10512-RA, su(r), raw,
AttC, Hsp68, for, Tig, CG10321, ksr, CG32694, hbt, CG43759, aos, CG31038-RC, UGP, CG13743, heph, CG17292, Tango5, Ptp61F, CG34398, CalpA, gl, Ptr, CG14285, CG13032, Cyp305a1, ebi,
Spn28Db, CG4577, Alh-RI, CG6163, Fcp1, RpS15Ab, pdgy, pigs, CG12605-RC, stwl, l(1)G0469, GstZ2, CG12506, Flo2, Hex-A, Wsck, ALiX, insv, CG3397, CG34417, CG33080, waw, GstD9-RA, CG11089, CG32626-RD,
SLC5A11, Cpsf5, ArgRS-m, CG30492-RE, cora, grass, MCPH1, brp, Rpn5, Nadk1a, Spn42Dc, btsz, mei-P26, ph-d-RB, CstF64, CG16903, cad, imd, nero, CG42240, rhea, beta-Spec, CHKov1, Tao, PH4alphaEFB,
Prp3, CG5885, Imp, Gel, lolal, Gycbeta100B, klg, Nnf1a, ro, ATP8A, ATPsynE, Usp47, AOX1, emp, CG6231, CG32687, CG5618, Nek2, CG8617, CG33791-RB, pic, CG9896, Aldh7A1, Sin3A, Strn-Mlck,
CG42488, CG31176, CG32452-RB, ocm, hts, Rcd2, CG11905, CHKov2, fas-RA, CG13868, CG11825, Adk3, Sema1b, CG17754, Notum, Rca1, CG6044, mib1, Mst36Fb, CG13970-RA, nemy, CG44006, cg-RF, RabGGTa, Alp12,
His4:CG31611, CG12224, kal-1-RA, sog, CIAPIN1, lmgB, Pli, CG12617-RA, aru, CG8173, DopEcR, Ser, Pdk1, Uch-L5, CG30289, unc-13, CG3552, Ddr, CG11473-RA, mars, Vsx2, jeb, zfh1, Mpcp2, side-V,
CG15706, Gbp1, CG17754-RA, e(r), Ugt35C1, ich, Scsalpha2, CG30156, CG31778, l(2)k04810, Cam, CG42671, LysX, tinc, DPCoAC, M6, Sec24CD, CG11400, CG46310, Cpr, mRpL2-RA, Gdi, snu, CG31809, Cyp18a1,
Kif3C, Lmx1a, Apoltp, CG8180, Ctr1B, CG16986, CG15211, CG7997, Akr1B, mrt, Gmap, CG5823, CG14275, bves, CG16833-RB, Dlic, ey, CG6739, Cyp6a8, CG5835, CG15658-RA, CG1103, E(spl)mdelta-HLH, Pgant5, Ets96B,
Vajk2, CG30492, orb, Drak, Polr2A, CG16700, CG31038, hwt, CG46339, CG8292, croc, chic, Pvr-RA, Sep4-RG, CG33120, robl62A, CG12071, Hk, bs, Rho1, Cow, CG8993, sktl, Blimp-1, 5-HT7,
CRAT, Pif1B, ptc, plum, Nf-YB, dar1, CG17364, mfas-RG, scb, Set8, by, mth, SREBP, Prx2, CG14244, CG43124, CG12213-RB, Klp10A, SKIP, pum, CG17600, CG14118, SmydA-3, CG33170-RA, lap,
Dsp1, unc-13-RB, snsl, upd3, CG9399, CG12947, larp, CG9609, pio, sax, toe, Hsp27, Rab40, CG8036, Kap3, CG34367, BORCS6, blot-RB, eEF2, CG31149-RA, Cds, CG10527, Ptp10D, Sb, ImpE3,
beat-IV, vimar, Ptp52F, EMC5, mRpL37, CG31626, sns, CG30323, Tret1-1, koko-RF, TAF1B, fs(1)N, CG11362, upd1, CG12560, kirre, PGRP-LC, qsm, CG9216, AOX3, tmod-RA, CenG1A, Ppa, CG3961, Prtl99C,
CG10283, Lapsyn, CG10237, RpS15Aa, Clic, D, CG34221, CG15628, Eno, Fer3, elfless, cenB1A-RB, pdm2, Vinc, BcDNA.GH07466, Rgk2, nkd, CG4949, CG3575, CG13366-RB, Fsh-RB, neo, kay, Cyt-c1, 3,
CG42748, wap, eater, beat-VII-RD, Spps, CG4301, Sur, CG31041-RA, Rim, exp, CG7900, CG3919, Amph, hdly, Dgp-1, CG7231, CG5704, l(3)80Fj, nub, dsf, betaTub97EF, CG4914, dtn, wrd, btz,
ago, Sting, CG31141, CG14766, GstE1, Sh3beta, L, nac, FoxK, CG18135-RD, FucT6, CG8925, Oscillin, CG34348, CG17681, chif, tai, Axud1, Pfrx-RA, Cftr, MED7, CG7889, knrl, l(3)05822, CG13905-RA,
Best1, dpr15, dmrt99B, Cad96Cb, l(1)G0289, CG34454, esg, nrm-RB, Dlc90F, homer, sws, zormin, Atet, Pdp1, toc-RF, CG43347, CG4009, Spn27A, form3-RA, CG11151, Dyrk3, PP2A-B'-RC, CG32547, AsnS, mura,
Npc2a, GstE7, Cpr65Ax2, shn-RC, px-RC, px, nxf4, Rcd-1, CG14502, CG31635, out, anne, ps-RK, CG4619, Mct1, fbp, yellow-b, CG30357, Moe, CG2017, kek5, CG34106, Rift, regucalcin-RD, axed,
Mco1, Fas2, slmb, Hmt4-20, CG3277, CG15639, E3, Debcl, sky, Syn1, dpr4, sax-RB, CG1812, mRpL2, dpr10, tim, CG6983, CG7255, Nrg, Dpp10, brk, CG10126, mfr, B4, CG12853,
sm, mrj, Axn, CG42694, CG2059, Kdm5, NetB, TP53INP, tup, Fit1, CG6126, Dif, CG6726, CG5966, fuss, Vmat, MsR1, CG34033-RA, CG42389-RG, Fim-RD, Nemp, CheB38c, atos, CG14767-RB, neur,
per, CG14277-RA, CG43694, CG46311, CG31763-RA, FucTA, Nadk2, CG42826, Thor, GstT4, T48, CG3842, CG14441, Trap1, wnd, fbl, Synj, Or49b, CG3386, CG6420, Spt5, CG18135, Tsp42Eg, Lmpt, Meics,
AGO1, CG44245, l(3)82Fd-RB, Snoo, bip1, r, galectin-RA, Kdm4B, CG14777, CG12769-RB, CG15673, Orp8, sbb, Con, dbo, zf30C, Snoo-RD, Ald1, slp2, Sap130, CG31211, Ripalpha, mspo, beat-IIIa, CG3635,
stan, CG32115, Spn42Da, Taf2, mael, mfas-RO, pes, CG11714, Mkp3, Rlb1, Su(dx), CG31287-RA, CG18213, Pkcdelta, CG13116, wech, CG17752, fd96Cb, Doc1, lz, dpr17-RA, eve, Sclp, CG31705, bmm,
elB, geminin, CG17735-RB, drongo, mtd, mor, dro6-RA, CG6023, CG10727, Acsl, CG14132, Ubi-p5E, GstE9-RA, CG9107, CG3788, CG14958, CG43366, CG12237, CG11307, Nxf3, exu, CG4467, Glut4EF, CG33136, CG30472,
UbcE2H, Nagk, CG46309, dally, kirre-RA, Cad86C, CG4020, Oat, jar, retn, CG16779, CG7627, Bet1, CG9095, Galk, Ets21C, HmgZ, Smg5, CG45263, sdt, CG14257, rdx, GluRIA, beat-IIb, Drep3,
fog, msps, Galphaq, CG6094, Sfp87B, CG9667, daw, tara, Papss-RD, Rchy1, ac, Gr5a, Sar1, CG12290, Decay, CG1809, boca, Egfr, CG5180, opa, Np, prtp, Csk, Flo1, CG14225-RA,
Aef1, CG34345, CG17746, spz6, Mcr, CG32955, CadN, NFAT, Mgstl, mRpS6, CG10804, alpha-Est9, Rbp, Cap-H2-RB, Drep-2-RC, rdo-RA, fne, CG34299, CtBP, Mcm10, rdgC, SsRbeta, CG42340, Strica, CoRest,
Dyrk2, CG30196-RA, Tk, Top3beta, babos, Calr, ArfGAP1, Hr38, CG9628, CG10286, RanBPM, CG8112, CG13252, Rnf11, Fili-RC, vkg, CG17105, CG14879, inv, nmo, tacc, CG14646-RA, CG43102, puml, CG43116,
Sytbeta, CG9500, Mondo, eya, Hyls1, CG32813-RE, CG2701, CG1092, RpS10b, nrv3, Skel, Adgf-A2, Samuel, SMC1, FoxL1, S, CG31381, CG5828, CG1273, Art2, speck, Stat92E, CG32182-RA, CG9173, sqz,
FER, CG14958-RA, cpx, mRpL13, CG32066, run, CG7530, Wnt5, hyd, E(spl)m2-BFM, Syt7, nAcRbeta-21C-RB, CG12187-RA, L2HGDH, CG31088, Use1, tutl, pot, CG18135-RC, CG13287-RA, CG3097, CG14696-RA, Cypl, CG44838, RpL30,
bru-2-RE, CG33465, Not1-RE, CG31886, Tre1, CG2225, CG4826, htk, CG42321-RH, CG34339-RB, alt, bark, RpS5a, LysB, CG10237-RC, Tpi, Keap1, CG6329, CG13004, Atg5, CG4629, CG8750, Cyp6d4, Bsg, CG13148,
CG30460-RB, Kcmf1, 2mit, ssp2, CG33783, Acp32CD, CG10249-RJ, jp, Vrp1-RE, CG14434, Svil, kug, nuf-RB, Acbp1, CG31807, DNApol-epsilon, DNApol-epsilon-RA, Atxn7, Arc2, Miga, Caf1-180, pAbp, nolo, ine, CG12496, Su(z)2,
Lasp, CG10543, Trpm, Elk, para, puc, chas, SH3PX1, CG4133, VepD, NaCP60E, Eip63F-1, wde, CG11069, mRpL53, CG11873-RA, CG8093, CG4374, Nt5c, sbm, CG33474, Rbp2-RB, Nadk1b, jtb, CG17646,
Mmp1-RD, Myo10A, IP3K1, soti, CG11811, CG46280, Prx6b, Fum1, CG42564, AstC-R1, CG4297, CG1299, Hsc70-3, CG15561, phyl, CG6656, Scp2, Phs, CG3909, CG18170, CG12268, CycA, CG2909, dbr, bgm,
CG43124-RA, Act57B, Asator, nrm, spir, CG2246, Rgk1, CG13408, CG5674, CG11294, alpha-Est3-RA, CG34283, CG45071, UQCR-14, mud, CG15107, Gnmt, Elp1, CG43121, trbl, rols, CG31140, CG14778, CG5611, CG1468,
CAP, tub, fas, CG4238, Ugt86Dd-RB, CG3704, zyd, Gdh, Aats-gly-RB, bbg-RC, CG14414, CG15312, CG13315, Gtp-bp, CG13800-RA, GstD3, CG10731-RA, CG8586, mtgo, beat-Ib, Tsp, CG32425, KP78b, CG4186, CG10702,
Src64B, CG11357, mfas, CG18622, Corp, CG42788, CG34033, wb-RB, dpr13, CG14406, Nup50, CG13004-RA, Sgsh, CG13073, CG32816, RAF2, Traf4, toc, RpS10a, CG17786, CG15387-RA, alpha-Est2, Prp8, CG10383, HDAC4-RB,
HDAC6, Gug, CG10005, Cpr73D, CG10365, LanB1, l(3)neo38, form3, CG5346, scrib, CG33232-RA, Pgant9, halo-RB, Hph, Kr-h1, CG33170, BomS3, Atg18a, CG1927, CG15465, Ets65A, CG12617, kairos, Inx2, mnd-RE,
Nepl4, tnc-RA, CG18249, subdued, exex, kis-RC, kst, CG42388-RF, CG31367-RA, CG17327, MsrA, CG12896, Tg, Drp1, eIF2gamma, stv, Pde6, CG4612, CG31121, csw, unpg, CG33136-RA, Syn, His3, CG2865,
nahoda-RB, TppII, CG3610, ph-p, fng, nrv2, fend, tkv, mus302, CG1824, Pc, CG10098, nocte, Ugt50B3, mus301, CG9147, LanB2, RhoU, crc, CG2993, Cyp6a9, CG5687, tei, Src42A, Tmtc3,
CG32043-RC, ko, Ir48c, Scr, bi, Svip, itpl2, BcDNA, side-III, bnl, CycB3, CG12213, Elp6, Rh5, Cyp4e2, osp, Tl, mRpL46, CG13445, eIF4G1, kuk-RB, NijA, Rx, Gpdh1, SdhC,
tlk-RC, Nup93-1, Tsp42Ei, CG31998, onecut, svp, IntS12, Pbp49, Oatp74D, ftz-f1, salm, l(2)03659, Rpn8, Reg-5, Ptp99A, PGRP-LD, CG10543-RC, Pdk, Hmx, CG5388, Ac78C, Unc-76, grh, MFS9, jim,
Tis11, nrm-RA, Sf3a1, fabp, LanA, CG32549-RA, loco, Rsbp15, lic, zip, Hsp70Ab, Tsp42Ej, CG34034, RpS28b, Pvf1, Hr4, Spp, slgA, ArfGAP3, Z600, twz, otk, CG34112, CG12362, did,
CG4822, CG2310, hiro, Klp98A, Rilpl, comm2, GstD1, Pvf2, kek3, jdp, betaTub56D, NT5E-2, Aplip1, Rhau, Dh44-R2, Nna1, CG15387, bru-3-RA, PEK, Efr, papi, CG15747, fs(1)Yb, Ubx, Nup205,
Pdcd4, CG13168-RB, Pxn, sea, CG30046-RB, dpr8, cpo, tnc, dlt, Eip75B, CG6287, bdg, Ugt302K1, nAChRalpha7, Pde8, Aprt, salr, MESK4, Uev1A, Pect, tacc-RA, CG11699, twin, frtz, Desat1,
CG32369, CG18213-RB, olf413, Adh, CG16956, eas, Kah, grnd, Tango14, Crk, sda, knk, ATPCL, CG4596, cnn, Adhr, Vps52, CG12075, sdk, nyo, CG15601, CG13398, CG14446-RA, ras, CG13876,
CG12182, CG11275, cindr, CG42238-RA, CG10663, CG5535, velo, GluClalpha, Caf1-180-RB, CG15431, CG17124, mmd, sni, Gr32a, ebd1, CG32767, Dscam1, CG8004, Coq9, Jhbp3, mei-S332, CG33298, CG6333, brp-RF, Eb1-RF,
mid, Obp99b, CG13339-RA, Targ2, PlexB, CG13937, CG14451, CG7029, ham, Fmr1, CG13168, Spn43Aa, AnxB9, CG32280, halo, Sox15, CG10919, Roe1, CG14131, Slc45-1, vir-1, beta-Man, Top2, boly, skd,
Gs2, CG17549, CG10311, CG17646-RA, v, gsb-n, Cdc42, lawc, stet, Sur-8, RpS11, Lnk
